Macrophage, Ampullary, Ampullary Cancer
Homo sapiens, CellMarker 2.0

Cell Ontology: CL:0000235
Papers: Prognostic value of macrophage polarization markers in epithelial neoplasms and melanoma. A systematic review and meta-analysis. Modern pathology : an official journal of the United States and Canadian Academy 2020 (PMID 32291396)
Tissue: Ampullary
Condition: Ampullary Cancer

Marker genes (3):
- ITGAX (integrin subunit alpha X): experiment (PMID 32291396)
- MARCO (macrophage receptor with collagenous structure): experiment (PMID 32291396)
- SIGLEC1 (sialic acid binding Ig like lectin 1): reported as CD169; experiment (PMID 32291396)
